Organism: Caenorhabditis elegans
Source: ChIP-Atlas target genes
Method: ChIP-seq peaks within 1 kb of the transcription start site, averaged over public experiments; at most 1,000 genes are listed

Genes ranked by mean peak score (1000):
ins-39 fbxb-58 C26H9A.3 T27A8.7 F55G7.5 T24D8.6 sdc-2 C55C3.8 hsp-60 Y22D7AL.10 frm-5.2 set-21 rpl-7A trf-2 tasp-1 rnf-113 K01G5.10 Y80D4G.2 Y53F4B.7 nspc-18 C53C11.4 Y62E10A.3 rps-16 mut-15 fib-1
col-52 F20B6.9 C09G1.2 rps-24 T07A9.14 ubql-1 pdi-3 F28H1.5 set-16 drr-2 rps-10 tmem-39 hsp-3 C15H9.5 AH10.2 rpa-2 pck-2 ZC262.4 F40E3.3 Y54B9A.1 eel-1 mrpl-15 Y73F8A.14 K08D8.6 K08D8.1
K08F11.1 thoc-7 clec-9 ZK1053.2 R11A5.6 lgc-26 Y57G11C.8 W09C5.12 rfc-4 eef-1A.1 srx-93 czw-1 F20D12.12 T26A8.4 pdtf-1 eelo-2 ntl-11 mog-4 icd-2 rab-7 mex-1 W03C9.5 spcs-3 K12H4.6 K12H4.5
K12H4.3 imp-2 enpl-1 F55G7.1 ndk-1 cert-1 rps-28 Y41D4B.4 sec-61.A rps-18 crt-1 sre-40 wip-1 larp-1 wwp-1 T25D1.3 top-2 npp-3 F44E7.4 unc-82 rpl-22 ify-1 vps-39 rab-18 par-2
kbp-4 rpl-10a Y71F9AL.9 Y51B9A.5 rpn-3 hsp-110 unc-85 F13H8.2 vha-3 vha-11 Y53F4B.26 Y38F2AL.12 sre-47 F09E10.1 nhr-247 eef-1A.2 gpap-1 scpr-1 rps-20 ekl-4 iff-2 F54C9.14 ztf-7 cnk-1 Y87G2A.18
Y87G2A.1 Y8A9A.2 vha-8 C17H12.2 mcm-3AP dnj-13 F54D5.9 rpl-19 rpl-11.2 sym-4 wrt-5 pcn-1 trap-3 sec-61.B rpl-35 hsp-90 C47E8.4 C47E8.11 tre-1 dad-1 eif-3.C rpl-37A bop-1 F39E9.14 vha-12
W02D3.4 W02D3.13 gex-3 mec-6 pqn-51 K11D12.14 rps-23 dpm-3 tba-2 C47B2.2 F44E5.4 jtr-1 Y77E11A.7 Y41D4A.6 Y41D4A.4 fbxa-75 wve-1 R06C1.4 pkhm-2 Y105E8A.14 supr-1 dnj-28 glit-1 dnj-14 nrde-2
atad-3 egl-30 C53H9.4 cbp-1 pqn-59 C06B3.6 Y47H10A.4 srh-104 pdi-6 Y62H9A.7 his-66 his-65 his-58 his-57 his-47 ZK1248.17 H41C03.3 mdt-19 snt-5 rpl-36A nuo-1 nbs-1 C09H10.4 cup-14 ndub-8
vps-32.1 icd-1 C56C10.7 sec-61.G F32D8.7 F32D8.13 rps-15A polh-1 clc-23 cyp-31A2 mdt-8 Y62F5A.12 ccar-1 rpl-41.2 rpl-41.1 mtm-3 gnrr-1 wshc-2 clu-1 prp-40 Y48G10A.2 M70.1 fust-1 rae-1 F53A3.7
pabp-2 marc-3 vps-72 C17E4.11 fdx-2 rps-13 nfx-1 F09E5.8 ska-3 rps-12 rpl-18A cyc-2.1 Y17G9B.5 B0205.9 snx-13 snr-1 hsp-1 clec-196 srh-246 C34C12.8 C09E7.7 nos-3 Y53C12B.1 F17E5.2 atx-2
ecps-1 B0511.11 his-68 his-67 alg-5 spd-5 npp-6 bag-1 W01A11.1 F07H5.13 wapl-1 htz-1 vps-51 lin-35 sti-1 pod-2 W09B6.4 fbxl-2 cpsf-1 rpl-31 sac-2 F33H12.1 hat-1 M03C11.3 rpl-17
aps-3 Y48G8AL.7 ttc-7 ddp-1 F16G10.9 set-25 rpl-13A lias-1 zfp-3 F58D5.5 Y73F8A.26 rps-17 rsp-6 C33H5.13 mig-5 cct-1 abcf-2 T27E9.2 T10B5.3 rpl-6 wrb-1 Y50D4A.6 rsp-2 rsp-1 Y61B8B.3
epg-9 rpl-5 col-38 wee-1.3 Y53C12A.6 Y53C12A.11 W04C9.6 W04C9.2 ubc-6 aka-1 rpl-15 K11H12.8 K11H12.1 rps-3 sna-3 rbc-2 puf-9 atat-2 ndua-8 Y54F10AM.15 malt-1 ceh-38 ppm-2 cnnm-2 R04E5.9
patr-1 dna-2 cpt-2 C08F8.9 pqn-20 rplp-2.1 etfm-1 cct-8 Y55F3AR.2 col-72 eef-1G ctf-4 npp-9 golg-4 F59A2.5 pbs-3 lin-13 his-48 M162.15 Y39B6A.43 rps-19 hsr-9 R03D7.2 tra-3 dld-1
nspg-9 his-37 C50F4.6 C07H6.9 rps-27A pacl-1 T04B8.1 C09D4.6 eef-1B.1 aco-2 rpl-38 jhdm-1 rpl-4 B0041.8 dnsn-1 C24H12.4 djr-1.2 lin-23 C18B12.4 vha-15 hsp-6 C37H5.5 cdc-48.1 sri-5 rsr-1
fau-1 rpl-39 C26F1.3 T02E1.2 npp-18 Y105C5A.1272 Y105C5A.1268 tag-340 plrg-1 nhl-2 rpl-29 B0513.4 lam-1 W03F8.4 pak-2 C45B11.9 C45B11.8 imb-3 rps-4 Y43B11AR.3 trap-2 ile-2 urm-1 sly-1 sip-1
pola-1 Y47D3A.1 rpl-14 rsl-24D1 hst-2 rab-14 nipi-3 sap-140 phip-1 cids-2 Y41E3.13 Y20F4.8 asp-19 rpl-21 C14B9.10 hrpu-1 set-4 mfsd-13.1 imb-1 nduf-2.2 dlc-1 pole-3 nhr-47 dnj-19 his-62
his-61 rpl-12 lin-54 sucl-1 bet-2 lin-7 Y54G11A.9 Y54G11A.17 elof-1 pdhk-2 mrck-1 chaf-2 Y71G12B.30 npp-12 T23H2.3 hsp-16.49 hsp-16.11 vha-1 tin-9.2 sqv-3 exos-4.1 dli-1 rplp-1 phb-1 rpl-27A
tmem-107 rps-26 C06A1.6 R07E4.5 R07E4.3 aipl-1 phb-2 lgg-1 zip-2 zip-4 nol-58 apb-1 sec-15 C28G1.2 egg-5 lin-46 R186.8 R186.3 Y23H5B.3 C14A11.9 mrpl-40 attf-3 F54C4.4 hrpr-1 C26B2.7
rpn-9 T06D8.9 mtx-1 dnj-12 ppm-1.A nhr-142 F44E7.9 R04F11.5 R04F11.2 elpc-4 T14B4.9 T14B4.3 mans-3 Y54G11A.2 pqn-70 tomm-20 rps-25 C06B3.7 simr-1 C06A5.3 epc-1 Y111B2A.12 mask-1 glr-6 atp-3
F27C1.2 zen-4 mek-5 C37A2.8 pqn-21 cye-1 cdk-7 smr-1 tmed-10 Y4C6A.3 R107.5 Y57G11C.1130 smu-1 hsp-16.1 mdt-26 ift-43 haf-3 fut-3 F57A10.2 rpb-11 pafo-1 W01G7.4 C55A6.7 C55A6.11 mrpl-9
kin-3 mrpl-37 lin-38 F54H12.5 mrps-21 jmjd-1.2 F29B9.11 prp-19 emb-1 cls-2 K10D2.5 sdha-1 Y92H12BR.3 Y92H12BR.2 mrps-7 Y57G11C.3 F16G10.6 K07C5.3 K07C5.13 nurf-1 dnj-9 gtbp-1 glt-3 K08F4.3 eef-2
clsp-1 mzt-1 enu-3.3 nsf-1 adr-1 tim-1 Y75B8A.23 syf-2 K04G7.1 uggt-1 usp-48 nlp-4 F59C6.18 F30A10.9 nbet-1 Y59E9AL.36 pcf-11 K07E3.2 ZK484.6 npp-14 cel-1 dpy-23 snr-2 W08E3.4 Y1A5A.1
C36E8.6 usp-3 rps-6 nhr-48 F13C5.2 rpsa-1 rbg-3 B0393.8 let-70 klc-1 atg-7 swp-1 rpl-23 srpa-68 srh-16 xbp-1 lgg-2 epg-7 vig-1 rps-7 cebp-1 vps-22 C27F2.9 ego-1 F26A3.4
exos-8 rpl-8 calf-1 rpl-23A.2 C34B7.1 vbh-1 mrpl-17 Y54E10A.6 cyc-1 rps-15 F36A2.9 phm-2 Y54F10AR.1 sar-1 erd-2.1 sqd-1 enu-3.1 smrd-1 R11.4 nrde-4 misc-1 B0432.10 hyls-1 hpo-9 ZC262.7
sec-3 trr-1 C47D12.2 epn-1 tig-2 nol-10 cec-5 F39G3.3 Y59A8B.24 tag-65 clec-223 ccz-1 mev-1 ced-9 T07C4.12 dot-1.1 agt-2 F09E5.3 rbm-39 atg-3 Y62H9A.9 swsn-3 ubxn-3 mcrs-1 atp-1
gsox-1 tif-1A algn-5 Y45G5AM.9 dnj-11 F38A5.2 C08H9.16 rpl-3 H05C05.4 H05C05.1 B0205.1 snrp-3 serp-1.1 mrpl-12 Y39A1A.22 Y39A1A.21 Y39A1A.20 rab-5 nmat-2 kars-1 gsp-2 clec-78 Y18D10A.4 hex-3 fbxb-85
tmie-1 rpl-34 ppm-1.H hpr-17 F32A11.1 duo-3 rpl-13 atf-6 dbt-1 tbb-1 rib-2 gob-1 reps-1 gtf-2F2 Y39B6A.37 mcm-7 hpo-18 frpr-14 figl-1 K07E8.7 srz-62 ruvb-2 T22D1.18 ufd-2 nduf-11
slrp-1 spas-1 T19A6.1 F26F2.7 ran-5 R12C12.6 mdt-6 Y57E12AL.6 Y57E12AL.1 metl-1 C18B2.4 rpl-37.1 rps-21 exos-3 lem-2 lnkn-1 famh-136 mekk-3 set-26 mics-1 lpd-9 erh-1 tsr-2 thum-1 rpl-7
rab-11.1 sur-2 hinf-1 sftb-1 R10E4.1 nstp-10 his-35 ehbp-1 ndc-80 col-2 vps-4 sel-10 enee-1 vamp-8 san-1 ZC328.5 tars-1 kel-1 npp-15 C29E4.13 fbxa-90 efl-1 fat-6 ucr-2.2 cdk-5
ZC204.13 teg-1 mcm-10 ZK829.7 cmtr-1 klp-13 F35A5.8 mrpl-45 Y119D3B.12 lsy-13 R05H5.3 R04F11.3 kat-1 pir-2 nath-10 dhs-2 hrpk-1 C52E2.3 C52E2.2 spe-45 fbxb-72 ubc-7 tub-2 ran-1 Y71G12A.5
dkc-1 sup-35 Y48A6C.4 gtsf-1 mboa-7 git-1 cyn-4 copz-1 sco-1 C01F1.6 rml-4 plg-1 rpb-3 pas-4 tag-267 tag-266 ccdc-12 Y69A2AR.18 mdf-2 nduv-3 C32D5.11 T28B8.1 alg-2 rsp-7 lact-3
snu-13 ubq-2 frg-1 ZK1010.2 fkb-2 syp-4 Y94H6A.3 F46H5.2 rpl-26 cpf-1 cox-6B nduc-2 Y71H2AM.20 rps-5 mlc-7 rme-4 ahsa-1 C01G10.7 F40B5.2 ttc-4 hrpu-2 cdc-14 C17G10.13 C17G10.1 smc-5
pfd-3 cept-2 ash-2 nosr-1 ddx-17 aip-1 lin-36 gfi-3 M163.8 M163.11 ima-3 mcm-2 hecw-1 elmd-1 mdh-2 F20H11.4 spcs-2 mrg-1 spat-2 fkb-6 mecr-2 ngat-1 F31D4.2 srp-7 rbm-7
his-74 eif-3.D R08D7.4 cdc-6 acin-1 ubxn-2 taf-11.3 chmp-7 cap-1 D2024.5 D2024.4 maa-1 ben-1 C18D11.3 Y41E3.1 ttll-4 zwl-1 mars-1 F58B3.6 abcf-3 F42A10.5 cul-3 C04A11.5 rps-11 T27A1.1
attf-2 F09G2.2 snr-3 rsp-5 rpn-2 C23G10.7 spin-4 rsp-3 eor-2 pdi-2 smgl-2 Y37E11AM.2 unc-23 sgt-1 btbd-10 T21B10.3 atp-2 C34E10.12 C34E10.10 uri-1 rpl-30 pab-1 mdt-18 H27M09.5 cct-6
alh-9 hel-1 C26D10.4 npp-20 nud-1 elk-2 app-1 ppfr-1 allo-1 ruvb-1 tag-115 smo-1 Y57G11C.5 K12C11.7 F21D5.7 F21D5.6 oma-1 C09G9.5 praf-3 nap-1 eef-1B.2 T24B8.7 rga-3 gldi-8 K09H11.9
ZC506.1 nifk-1 T04A8.8 T04A8.7 K08F9.4 K08F9.1 pen-2 hsp-12.3 F38E11.9 T26G10.1 Y71A12B.12 F13H8.8 snrp-40.1 ogdh-1 F08G12.3 klp-18 cogc-2 mpz-5 K05C4.4 cul-4 twf-2 nola-3 nuo-2 immt-1 T10E9.14
spe-38 impt-1 Y52B11A.3 mbf-1 sqv-8 ZK1307.9 mai-2 B0546.4 eif-3.I rgs-8.2 drap-1 symk-1 F25G6.9 F25G6.1 sld-2 pus-1 larp-5 knl-2 ctps-1 pfd-1 F01G4.6 ZK822.9 clh-5 T24H10.1 F47G3.4
chk-2 Y60A3A.19 Y53F4B.9 Y53F4B.11 cpg-1 ZK1290.5 prpf-4 ekl-1 usp-14 lin-9 B0348.10 cosa-1 ZK973.11 ZK973.1 Y71H2AM.11 rde-2 pfd-6 C47G2.4 C55A6.10 C55A6.1 pde-12 kin-19 fbxc-30 fbxc-29 rpl-18

Factor: rec-8 (Meiotic recombination protein rec-8)
